Gene set: Solid Neoplasm
Species: Homo sapiens
Database: Harmonizome dataset DisGeNET Gene-Phenotype Associations
Link: https://www.disgenet.org/browser/0/1/0/C0280100
Set type: phenotype
Association: gene-phenotype associations curated from genetic association studies
Measurement: genetic association by data aggregation from genome-wide association and other genetic association studies

Genes (1052):
FUBP1, PER2, IKZF1, TCTN1, LAPTM4B, UGT2B17, ANK1, ARR3, PPARG, ASPG, TCEA1, PIM1, LY75-CD302, ISG20, CSAD, FGF19, RIDA, SLC1A3, TICAM2, RGS6, ADAM10, CXADR, ALK, ZNF436, POSTN,
LIAT1, IRF8, NTRK2, PLCD1, CHRM3, PRKAA1, CD19, STAT5A, LRIG1, CES2, APOBEC3B, EFNA2, TOP2A, AURKB, EPHA3, NOTCH3, MT1E, NPM1, CD151, ARHGAP24, STAT3, CD247, CASP8, SIM2, PELI1,
TAFAZZIN, TACSTD2, RBM45, GAPDH, AKAP12, CSF1R, SOX9, REG1A, ETS1, CAPNS1, SLC31A1, NGF, PARP2, SORBS1, GPC3, FOLH1, NFE2L2, KIF11, TRIM24, APOA1, SETDB1, DAP, DUSP1, SPARC, SPG7,
MAGEA1, EPCAM, ERAP1, LOXL2, ANPEP, DNAJA2, ADCYAP1, SPINK1, CDK4, BMX, SPP1, TYR, FKBP4, ZEB1, MSLN, PDCD4, TEAD1, USP22, ITGA6, TAT, KIF22, NANOG, RITA1, DDX1, CSF2,
RPS6KA3, DYNLL1, COMMD3-BMI1, CD38, MSH2, ROR1, SLIT2, ATP7A, PVR, PSMD9, CALM2, LY75, BAP1, SMPD1, ACAD8, IL16, HSPD1, BTBD8, THBS1, GPX3, HK2, KRT18, FUS, SRC, SEMG1,
AHR, ZNF331, DNMT1, IRF1, ERCC4, ADIPOQ, EZR, NCAM1, CLDN10, RUNX1, RAE1, CAMP, FANCD2, SDHD, RPS6, PTPA, BCL6, ABCC4, FAT1, BDNF, MLANA, PTHLH, BTG1, TNFSF10, CHM,
DNER, CCNB1, NR1I3, DDX43, IL1RN, EIF4E2, LIMS1, PDCD1, PIM3, DPP4, DYRK3, OBP2A, HOXA11, FGFR3, RABGEF1, KRIT1, RB1, IRS1, CHI3L1, WAS, RBMS3, NOS3, AKT1, CCR7, EIF4E,
ADAMTS4, CSF1, CTTN, CLSPN, NOX4, TCF3, SLC46A1, KLF6, CHKB, IL2, SQSTM1, FLOT1, TIMP1, HLA-G, TERT, MYCN, TGFBR1, HPGDS, NOTCH1, TNFRSF10B, DOT1L, ICAM2, IK, SPON2, NEURL1,
VHL, IL1B, FGFR1, PRKN, OPRPN, CEACAM5, IL23R, EPAS1, DERL1, CTHRC1, FOXK1, SLC22A3, STAG1, TNC, PEDS1, CDKN2B, FOXM1, TNFRSF8, RARA, IGF2, PLXDC1, NEDD8, CCL2, CD70, ELN,
HMGA2, ICAM1, PPIA, ABCG2, PLAAT4, SALL4, CD68, NHS, PAX3, PHLDA2, DLEC1, CXCL11, HK1, PRKAB1, BCL2L11, DHCR24, KIF20A, SH2B3, PCNA, CRYAB, ERBB2, ADM, BRD4, IL21, CCDC51,
IFNA1, GADD45A, CD44, CALCR, FGF2, SPN, PTK2B, KLRK1, S1PR1, CD82, CTNND1, HMGA1, PCDH10, ING4, NTRK1, STAT5B, GADL1, LGALS9, MS4A1, CD276, ETV5, CD55, MRPL28, NES, SGSM3,
IL4, HJURP, KRT19, CXCL10, USP17L26, FOXO1, TWIST1, PMEPA1, DOK2, ATN1, TSC22D1, MSI1, ATG12, ROCK2, TFPI2, LGMN, UBE2V1, G0S2, NECTIN2, TLR4, NBN, GSTK1, PPL, PPM1D, BCL3,
PARP1, IRF9, KIF14, TFAM, IDO1, MMP8, TLR9, CYLD, DNAJB6, CHPT1, PRAME, IL4R, SMUG1, NOTCH2, PSMD4, KHDRBS1, ITGAE, FOLR2, USP17L27, RTL10, GABPA, NRG1, ACKR3, CEACAM7, CASP1,
LMNA, CD6, HDAC6, SLC5A5, ADAM9, STK11, STUB1, TLR1, SMARCB1, CHEK1, NEU1, TNFRSF9, CHGA, ARC, BMI1, CCR4, FKBP5, RAC1, BRMS1L, TNFRSF1B, ERBB4, IGF1, PLXND1, MARCKSL1, CAP1,
EIF2AK2, ESR1, BST2, ALOX12, PGBD5, MYB, NKD1, ITIH1, DCLK1, FASN, UMPS, AURKA, LEP, TFF1, MBD2, INHBA, ZNF671, COL18A1, CUX1, MMP9, TP73, CD63, MMP1, CYP3A5, IFT172,
PAK1, NT5E, DDIT3, SFRP2, TMF1, TRIB2, HILPDA, TUSC2, SLC2A1, ABI1, MMP14, PLK1, DLX2, USP17L25, MUC1, RNF43, TNNT1, GCNT1, CXCR2, SMARCA1, ZNF763, PDGFRA, ABCB1, POU5F1, TAC1,
KLRC4-KLRK1, DKK3, COL4A2, EPHB2, SLCO1B1, SHMT1, OSBP2, DNAJC14, KEAP1, MDM2, EIF4G2, ZNF143, AGO1, ENG, TGFBI, MMRN1, PDCD1LG2, NFATC2, AKIRIN2, IGFBP2, HDAC9, CDH1, ANG, EGR1, VCP,
PTPN11, TNFSF12, IL6, NR3C1, SERPINE2, DCTN4, ZNF569, ZNF253, JAK2, CASR, PECAM1, HLA-C, HSPB8, FOXP3, ZNRD2, MT-CO2, PNP, FAP, KMT2B, MAP2K7, TIMM8A, CDKN1B, AGTR1, CEP70, RECQL,
PSPH, EPOR, MAPK3, P2RX7, EFNB2, MTOR, TYMP, NME1, LMO2, CCND1, NTN4, CRP, DCK, BNIP3, CXCR4, SNCG, DES, HERC4, LONP1, ZFHX3, FSD1L, ICOSLG, MTHFR, DCX, ADA,
HLA-DOA, TNFRSF18, CSPG4, ATR, ERG, TBX1, UGT1A1, KRT20, POR, SERPINE1, NSD2, KPNA2, ERCC1, TRAF1, PKM, PRKAA2, L1CAM, TUSC3, CXCL8, OSBP, FN1, TRPV2, MMP28, USP9X, ICOS,
SEMA4D, PEDS1-UBE2V1, VTCN1, HSF1, HLA-A, MYH9, TOX, MLLT11, PPFIA1, ERBB3, DNAJC2, GDE1, MAGED4, CRYGD, FAS, LAMP3, WNT5A, MCAM, MACC1, APEX1, APC, ELP1, DCC, IL17A, KIF2C,
HGF, PIN1, SDCBP, LRRC15, IL10, AGT, TFRC, IL7, TNFRSF6B, FLT4, CA9, RARB, F10, ACTB, LIN28A, TUBB3, MBTPS1, CFDP1, HTRA1, DPYD, ILK, BTK, HOXA9, ADORA2A, CRYZ,
EML4, MRC1, GTF2H1, ASNS, TSPAN1, STARD13, PAX5, CYP1A1, GRB7, SLU7, CD74, FLI1, SP3, TRIM13, AKT2, SFRP1, FOLR1, YAP1, SETD2, HSP90AB1, GNAS, FGFR4, IFNA13, SMR3B, TYMS,
PRDM5, DCTN6, CHD1L, MDK, TSG101, FES, IFNG, IGFBP7, PTGS2, SNCAIP, CD177, CSNK2A1, ANXA5, FSCN1, CASP9, WEE1, VEGFA, MECOM, PDK1, MAPK1, YBX1, WLS, RICTOR, EPS8, PON1,
CLEC9A, PPA1, ADAM15, ROR2, AOX1, TMED7, SET, H2AX, TMEM37, CBX3, DUSP7, IDH1, AZIN2, CCR9, FERMT2, IL2RA, SCO2, GSTP1, PSMD2, GCNT7, PDZK1IP1, GFI1, MAP2K6, RBM5, CHEK2,
CARTPT, CIB1, FANCA, ROS1, UHRF1, MED18, SIRPA, CXCL12, FLOT2, PAEP, IFI27, ROBO1, TWIST2, MSI2, RNASE7, DYNLL2, CENPA, PCSK6, IL9, USP17L24, MSMB, CD248, STAT6, TTR, CREBBP,
DICER1, TPM1, HLA-DRB1, SATB1, TEK, KRAS, PSIP1, HIC1, PGGT1B, PLA2G3, TIMP3, KHSRP, HCLS1, TNFSF11, FLT3, HP, BSG, NEDD9, CNMD, RNASE3, ATF4, TNFRSF10D, CALM3, MMP2, CENPH,
PLAG1, MET, ZBP1, AGR2, PRX, CTAG1A, CD69, IL32, MYC, IL1RAPL1, CDKN2A, CXCR1, CD24, SOX17, PMEL, CHGB, LILRB1, MYL4, MUC4, LUZP1, SIGLEC7, RASSF1, USP13, EPHA1, HPR,
PTP4A2, TF, PDPN, PRDM2, ATF1, YWHAZ, MCC, CDA, SPHK1, CDC25C, BCR, LIN28B, HIF1A, EIF4EBP1, CASP3, VWF, JARID2, PPP1R1A, CD28, XIAP, GINS2, ZHX2, SLC16A1, VASH2, IL1A,
GEMIN4, WT1, NFKB1, PTEN, GATA1, PRPF31, KCNK9, NTRK3, FOXO3, NRIP1, BNIP3L, GEM, NR4A1, SOAT1, RARRES1, TNFSF13, NAT2, F3, DDR1, PTPRC, CEACAM3, KIR3DL1, DHPS, CCL21, CD1D,
TNF, BRMS1, HOXA13, CDK2, CD99, EIF4G1, GDNF, FHIT, SERPINF1, TCHP, XPO1, GPT, TMPRSS4, SOCS1, PTF1A, ABCC1, DOK6, DTYMK, TNFRSF4, MYD88, FOXQ1, CD47, PIAS3, SP1, EGFR,
USP17L29, CALM1, TSPO, LGALS1, NTSR1, CAMKMT, HSPA5, DLC1, HES4, MLH1, AXL, XRCC1, NEK2, UBE2C, MME, IFNB1, FGF13, BCL10, CXCL9, CTNNB1, TBC1D9, ENTPD1, CMTM8, EP300, CYP2B6,
FCGR1A, MYL9, FBXO5, EPO, RPS19, PRKAR1A, PROM1, FBXW7, CYP3A4, C16orf82, TCL1A, SERPINB6, DLL4, PIK3CD, ENTPD5, MTA1, LETMD1, RUNX2, NRP2, DHDDS, BAAT, CD40, CTBP1, TRAP1, USP17L2,
HHAT, CUL4B, STXBP3, SOX7, BPIFA2, IGFBP3, ALOX15, MTDH, UCK2, SMAD4, ABCC3, HACD1, KMT2A, NLRP2, IMPACT, CYP4F3, FOXL2, KLF4, ATM, MEF2D, TACC3, GSTT1, KIT, EZH2, NQO1,
HSPA9, PON2, RREB1, SNAI2, RIGI, TSLP, MFHAS1, ALDH1A1, MSN, GFAP, HAVCR2, PLRG1, USP17L28, WIF1, KDR, UNC45A, SSR1, MAGED4B, PIK3CG, HSPA14, ZNF629, CD34, PEG10, LNPEP, IL2RB,
LAG3, CCN1, SUB1, TTN, MBL2, ARID2, CIP2A, INSM1, FSD1, TMED7-TICAM2, HMOX1, GLS, NNMT, PML, NXT1, MGMT, BRCA1, EMP3, CSF3R, GOLPH3, PRMT5, RET, IFNA8, OMP, SSTR2,
AFP, FGF23, COL11A2, CXCR3, EGF, ITGA1, DOK1, PLAC1, TMEM97, SRY, TNFSF12-TNFSF13, PDSS2, MAP2K1, CD226, XAGE1B, ETV6, CDK9, CLDN4, ETFA, BRAF, BCAR1, NR1H2, ASRGL1, TK1, CDC20,
CTLA4, TRPV6, TBK1, MMP13, ZFX, NUP62, BCL2, NTS, CTCFL, SCG2, SKP2, F2R, ACVRL1, ME2, FLT1, CCR6, STAG2, LCN2, TP53, BIRC2, PSPN, CLEC3B, RASGRF1, TNFRSF12A, DEK,
UPP1, ALB, SIRT1, RALBP1, SST, LOX, LRP2, CCN3, KMT2D, THBD, CCL5, IL22, XAGE1A, IL24, CAT, NCEH1, CD200, HSP90AA1, EWSR1, TNFSF13B, ATRX, VIM, IDH2, PIK3CA, S100A4,
HDAC10, ANXA13, TRPM8, BPI, TPX2, RAG2, PSG2, TNFAIP3, EXOSC5, GUSB, PLG, GZMB, TPM3, FGFR2, TIAM1, CFI, SLC38A1, QRSL1, ROBO3, PIK3CB, IL18, CX3CR1, NOC2L, MTTP, FERMT3,
CD40LG, PDIK1L, CEP63, HPSE, ZBTB7A, IL15, CTAG1B, SULF2, PDGFRB, TLR3, MEN1, PTP4A1, KMT2C, EPHA2, FLII, MCL1, MAGEA3, USP17L30, BRCA2, SYK, DAPK1, CSF3, TGFB1, CCL11, KDM1A,
CD8A, LPXN, ACLY, SLCO6A1, MLLT10, TREX1, CTSB, BIN1, SMC1A, CD274, SPOP, RAF1, ABL1, PLAU, CHFR, PCYT1A, PDXP, RUNX3, CDR2, TCL1B, CSE1L, ARL11, PTP4A3, CLDN3, PBK,
STMN1, KIN
